Organism: Homo sapiens
Source: Harmonizome dataset DISEASES Text-mining Gene-Disease Association Evidence Scores
Set type: disease
Association: gene-disease associations from automated text-mining of biomedical literature
Measurement: association by text-mining

Genes (1647):
POMC, REN, PRL, NF2, PTH, TRH, CD34, MEN1, SST, PLAG1, GNRH1, AIP, CYP11B2, ENO2, KRT7, IGF1, TP53, NR3C2, PGR, KCNJ5, ESR1, CRH, NF1, GHRH, PCNA,
CD68, SYP, SMARCB1, B3GAT1, PRKAR1A, KRT20, HMGA2, GFAP, TG, MLANA, CHGA, SMUG1, LGALS3, SLC2A1, MIB1, CALCA, PLAGL2, CALD1, RET, HBA1, CALB2, CYP11B1, CCND1, HBA2, GNAS,
CLEC2A, TSHB, TSC2, AMACR, FLCN, PRCC, SSTR5, ERBB2, PIP, HSD3B1, KRT14, INHA, KRT5, S100A1, ALPP, ALPG, ALPL, APOLD1, ATP2B3, APC, WT1, INS, GAST, CDC73, KRT8,
CLDN7, IVL, HRAS, MED12, F8, ATP1A4, SSTR3, MKI67, HAVCR1, KITLG, NR5A1, KRT19, CDH1, PTHLH, SSTR2, NGFR, AFP, LYZ, CDH16, NCAM1, MAML2, CACNA1D, MTOR, DRD2, DNAI7,
CLDN8, CTNNB1, AR, PAX8, FN1, NPPA, AVP, NR3C1, FH, CDKN2A, VEGFA, TFE3, FGF2, TGFB1, TAP1, PTGS2, SSTR1, SULT2A1, PAX2, CLDN1, CYLD, KIT, MB, CRTC1, FOXO4,
CD44, PTEN, CYP21A2, IRAG2, KRAS, AKT1, EGFR, GLA, NR5A2, CDKN1B, IGF2, UPK3A, EWSR1, DICER1, CYS1, KLK3, MUC1, NGF, PRKAR1B, ACP3, NKX2-1, VIP, CA9, ESR2, CASR,
ROS1, PDPN, ATP1A1, SSTR4, MMP2, LMNTD1, MUC2, NRAS, ACE, GHSR, CD3E, KCNK9, PVALB, S100A6, S100P, BSPRY, NOTCH1, PROX1, MFSD1, TSHR, CDX2, PTTG1, TAC1, ZNF135, CRLF1,
PLAGL1, GRP, RAD51B, LEP, MMP9, MLH1, WIF1, GCG, HSD11B2, BIRC5, TBX19, GH1, CASP3, MC2R, PPY, ERCC6, SHBG, MITF, TFF3, TSC1, GHR, RASSF1, SGTA, CHCHD7, BGLAP,
CYP2B6, BCL2, FGF1, GSTA3, GSTA2, PAM16, GSTA4, GSTA1, MSH2, KRT15, TNC, GRIP2, NCMAP, VIRMA, NES, ADCY2, CDKN1A, MMP11, ODC1, GLMN, ADM, ACTB, SRMS, PDGFB, PROM1,
S100A9, MYOG, LIFR, DHRS1, BMP4, MUC5B, GHRL, DNTT, NPY, ZNF133, ACTG1, RWDD3, ALB, PGM1, DEFB106B, RB1, S100A2, FAM9A, LATS1, SCRT1, PTPRC, OLIG2, SPP1, VCAN, PDGFRA,
MUC6, NFIB, NPS, DNAH8, TPSG1, MBP, ARHGAP28, BAX, NIBAN1, NAGA, CNTN5, PROM2, TGFBR2, RHEB, ASPH, PPARG, AVPR1B, LEF1, STT3A, JUN, PCP4, ZIK1, S100A4, CALM3, CALM2,
PRSS8, PPRC1, ITGA2, GIP, CALM1, SCG5, EML2, CNTF, MYOD1, ERBB3, COMT, ADH1A, FLT1, POU5F1, TXNRD2, AHR, CD163, CTSB, SLC5A5, MUTYH, MYO1A, TIMP2, SMIM19, ZSCAN12, TPO,
TYR, KRT83, GDNF, VWF, TERT, TRHR, FUT4, HNF4A, CDKN2C, NFE2L1, SNED1, RPS6KB1, PEX5L, CDK4, NTS, TFEB, NCOA1, CNMD, VIM, TYMS, PRR15, MDM2, PIK3CA, MCM7, MFGE8,
VDR, MMP1, PROS1, CRABP2, RAC3, SPRR2A, HMGA1, FOS, PYGM, HSD17B1P1, ADGRV1, RAC1, WDFY2, SOX10, PROP1, FKBP4, CYP1A1, ZFP37, TNF, IL6, CPXCR1, PIDD1, KDR, IGFBP3, CD99,
FST, TGFB3, HYAL4, FSCN1, NMU, ERBB4, MGMT, FGFR1, UBA52, H3-7, SRC, H3-3B, H3-3A, DIO2, MYB, TEX30, LCK, MET, SEM1, PCSK1, GIPR, FHIT, FAM131B, LYVE1, ZNF708,
ZNF138, S100A11, MMP7, TIMP3, HLTF, ZHX2, C18orf54, BSG, GAPDH, CDK2, TIMP1, ZBTB35, CACNG7, AQP6, LGALS1, MCM2, CITED1, CAMK2G, WNT1, HIF1A, HEPN1, IRX2-DT, PAEP, LTF, BOD1,
SCN10A, CRYBB2, LHCGR, DIO1, AKR1C3, ANK3, SPARC, NDUFA8, IL36A, SDHB, KPNA6, COL1A1, CHRAC1, TBP, ALDH1A1, HSD17B6, GAL, ANO1, PCSK2, HLA-DMA, CDKN1C, CRNN, CSH1, STAR, GPC3,
RNASEH2A, PLG, SLC4A3, PGRMC1, DNMT3B, DLK1, PRLR, NFIC, PLEKHO1, SYNGR3, ISOC1, IGF1R, CSH2, SAMD14, POLM, RARB, ZNF444, HERC4, FGFR2, STAT3, CYP11A1, MAPK3, HSD3B2, FSHR, ESM1,
KCNK3, RASA1, HHIPL1, PSMG4, CD79A, BMP2, CABLES1, LHFPL3, RICTOR, CYP17A1, SMAD4, KANK1, SRL, CSNK1G2, ACP6, ZNF132, LRIG2, SDHD, ARG2, GSTP1, TH, MINPP1, MOCS2, FASLG, DCLK1,
AXIN1, CEACAM1, TRBC1, CDC42, RIMS3, NFATC2, DAPK1, KDM7A, CXCL12, BCL2L11, HOXC13, IGFBP1, CSN1S1, S100B, FGFR3, SOD2, ST14, PLA2G2A, AMY2A, LEPR, CYP19A1, MIR21, TRAPPC6B, LHB, MSH6,
MAP1LC3C, DCN, EPOR, BFAR, PAAF1, CD82, USP6, MAP2, TPM1, H2AX, DNMT1, CRTC3, PLAU, KNG1, TRPC6, SDHA, IL1B, ACAN, PMS2, SRY, THBD, CCDC6, EDN1, TM7SF2, ASMTL,
UNC5C, ACAP1, CD4, TP63, NAA11, SMAD3, RBFOX3, DCAF5, SP8, PDGFRB, OXTR, SLC25A32, FDX1, TNRC6B, PZP, NR4A3, MYC, NFIX, KLF11, FLAD1, GLB1, GDF15, TSC22D1, PDE9A, CCK,
LAP3, DDIT3, NAALAD2, CDKN2D, ORC5, GHDC, FRS2, PRRC2A, CDK6, POU6F1, FLNA, XIAP, WIPF2, RHCG, DES, LIN7A, TTF1, CCDC80, NID1, CHGB, MMP3, CRP, NRP1, NEUROD1, PTGER3,
HIC2, PORCN, CTSD, BICRA, RXRB, MAF, DPP4, KIAA1549, SYNJ2BP, KRT84, ADGRL4, GAS6, VEGFC, NAA15, POU5F1B, POU1F1, CA2, FGFR4, MAGEA4, DLG2, BAG1, CREB3, AGO2, POU3F1, CKS2,
GAN, CD5, DDX53, COG5, TFAP2E, GPER1, CAV1, MIR197, FOSL1, HOXA10, CYTL1, SOX9, PROK1, RHPN2, ATP5F1B, ARSH, NAGS, TCHH, HSD11B1, EZR, NCF2, KCNA3, SCGN, DCD, AZGP1,
SS18, PLAAT3, S100A7, PITX1, KRT13, SLC49A4, NHS, MSRB3, FLG, NHERF1, ANXA11, ZNF77, BAG6, DSP, PTGER4, MYCL, AHRR, PLIN2, PTGES2, PPP2R1A, PLIN1, ANXA6, GP5, FXYD2, GRIK4,
ACOT13, GPANK1, PPP1CC, KCNIP4, CYP2A13, CLDN18, CST7, CMTM5, MCF2, PYM1, GHRHR, IFITM1, FUCA1, PTGES, IFNA21, S100A3, DAND5, SP7, IFNA17, RND3, DKK2, JAZF1, GZMM, FMOD, MED19,
SH3GL1, YWHAE, PBX1, MANBA, APBA3, RNF115, TFF2, PROS2P, SUZ12, COQ6, TP73, ODAM, SIGLEC10, MLLT3, PPP1CA, CLDN3, RHD, TRIP6, FLT4, THEM4, PLIN3, LMAN1, CDK19, ANKRD2, GNPDA1,
AP1S2, PRKCD, ZMYND10, PCOLCE, OR2AG1, MYT1, VBP1, CKLF, COX6C, KRT18, HAVCR2, PPP2CA, ZNRF3, FOLH1B, SLC26A11, SLC7A8, IDH1, SLC4A9, TAS1R1, OGG1, EGFL6, GATA3, MAPK12, LHFPL6, NXF5,
FGF3, BCAN, GDF10, FUCA2, CXCL14, MYH8, CCNG1, TRPV1, POLI, APAF1, FAM107A, KREMEN1, KIF5C, PHLDA1, KCNQ4, PDE8A, RUNX2, PARVA, STK10, PDYN, AEN, TUBA1C, EZH2, CDC5L, TOB1,
TET3, LMO3, ANTXR1, ARMC10, FAT4, CYP1B1, DAXX, BCAM, SDC2, MAEA, PIWIL4, PRKCB, BCS1L, PMEL, FAT3, MYF5, RGS7, HTR1E, CLDN4, CSE1L, CASP14, CEACAM6, TDG, PIN4, HOXB9,
NR4A1, INSL3, C1GALT1C1, ENAM, PPARD, LAMB1, TAF1L, EPCAM, AURKAIP1, JDP2, SMARCE1, SLC3A2, TIMM13, CLDN10, SKP1, AMPD2, AMPD3, RAD54B, MSH4, SOX8, DNER, ZNF217, ABL2, KCTD5, MIR363,
PTF1A, HOXA11, HNRNPM, ZKSCAN3, DCX, MRGPRX2, PPT1, NUCKS1, TUBB2A, CTHRC1, RASSF8, ACTA1, SELE, RHAG, PDCD5, BAG2, GLRA1, MLPH, PLXNB1, PAK4, STAB1, NEU3, MVP, LPP, IL6ST,
AXIN2, CCNE1, DLX6, FAR2, RGS5, TUBB, GFER, ETV4, KCNH7, EPHX1, LINC00207, SLC16A1, RPS6KB2, CCL25, MEA1, MN1, KDM4A, SPARCL1, GRIA2, KIF18A, TNFAIP6, SMAD2, TIA1, EGLN2, CPB1,
CYP2A6, FANCB, PIK3R3, NPRL3, INF2, CDH11, ARID1A, S100A8, FUS, BANF1, TGM1, NT5E, ZMPSTE24, PER3, ADCY1, MIR217, MYF6, STC1, NR2F1, ANXA2, CCS, BET1, AGTR2, RXFP1, MYBL1,
NCAN, KRT31, CA3, SULT2B1, YARS1, MRPS7, YWHAG, TFAP2B, SFTPC, DIS3, QKI, POLE, LEMD3, IGKV1D-42, CYGB, PEPD, KRT10, RDH10, LPO, ALOX5, NFYA, ETS2, HOXA4, TRIM2, CTSK,
HMMR, DOCK4, STK11, PYY, ZBTB48, SERPINB5, GABRE, ALDH3A1, NRG1, ACVR1C, TNFRSF10B, CRMP1, CASP2, YWHAZ, NCOR2, CEACAM5, LTBP3, CILK1, EIF3A, RAB27B, RORC, USP22, TRPV4, NCBP1, PAX3,
PMEPA1, HIC1, NAB2, PEG10, LYPD1, RXFP2, TBX2, SLC17A5, CCNC, CDK8, CTAG2, DLEC1, PAOX, TMTC1, CTSH, CHST14, BNIP3L, ULK1, LARGE2, PTK7, MIR346, SAT1, JAG1, ASXL1, BRAF,
CENPF, PRTN3, GSTT4, NT5C2, GSTT1, SPTB, FNTA, OR10A4, PAX7, PBK, C1QBP, RARA, BRCA2, CAPN1, SRPK1, PLD1, SPART, GREM2, RASSF10, LTBP2, TRPC4, WAPL, RBP1, BIN2, EDA,
SKI, AMELY, STAC, SHD, AOX1, SNCG, RASSF6, TAB1, EFNA3, THADA, VAV2, INHBA, HGF, IGHV1-2, RAD51, SCGB2A1, FOXN1, FSHB, LAMA5, PDLIM7, EDNRA, ATP5PO, HCK, ARTN, FOXL2,
LGALS7, SMARCAL1, IFNA2, TLE1, TET1, CTNNBIP1, PYGB, AMELX, WEE1, MRI1, CLDN6, PYGL, ARHGAP9, CUX1, KRT4, HSPA8, SERPINF2, DFFB, TGFA, NEK8, MIR145, DEFB1, CAMK1, NR4A2, AFM,
TRPM6, EGR1, CTNNA2, FSTL3, ABCA2, ENPEP, MTRR, MATK, PELP1, CD83, SERPINA7, PAK1, CLCNKB, ACVR1B, WRN, RRAD, RASSF3, JPT2, CA6, EFNA1, LRRC4C, IL17F, A1BG, NPHP4, BAK1,
SEMA3F, CHEK2, EN2, NFATC4, CCNB2, ZYX, COL4A2, PLVAP, PTCH2, NME1-NME2, PXN, CALR, COL4A6, AGTR1, EIF2AK4, MXI1, PRIMA1, SERPINA2, HDAC1, LAX1, HSD17B1, AMHR2, TPH1, VASH1, CORT,
MTHFR, NTRK3, SLC26A6, AQP9, PPAT, SCGB1A1, PRKDC, NR2F2, HTR4, S100G, SOX18, PTGFR, PCDH11X, SDC1, LGR5, IL12A, WNT7A, IRF9, RAB25, S100A10, PCNT, SMURF1, OXT, DCC, CDH2,
MYH11, EREG, HSD17B2, IL17B, AQP7, SLC6A7, IGFBP6, CTSC, SPTAN1, FLI1, FOLH1, NKX6-2, UBE2C, CES2, LY6E, CISH, ADGRE5, GJA1, AMY1C, AMY1A, AMY1B, CD63, PGK1, NXN, AGT,
MMP20, WNT5A, FAP, FXYD1, ACSM2A, SLC26A3, GSK3B, NR0B1, SERPINF1, BRCA1, SAMM50, SLC24A3, VEGFD, DIRAS3, DKKL1, TCEA1, SETD1A, ABHD14A, LGALS8, TNXB, PLD2, KCNK5, HDAC8, ADH7, REEP5,
H4C3, H4C2, H4C1, H4C6, H4C5, H4C4, H4C12, H4C11, H4C9, H4C8, H4C15, H4C14, PMS1, NRG2, RHCE, H4C13, ETS1, H4C16, CD2AP, NME2, TIMP4, CTSL, KCNH6, CEBPD, PLOD1,
MOGS, PLOD2, FBLN1, TGFBR1, H2AC20, COL18A1, H2AC18, H2AC19, KCNK1, FGF4, CD24, GART, SPEN, MIR96, CDKN2B, USP28, PRKACA, CCNO, PDGFD, BDNF, KPNA2, FOXE1, AOC3, GPX3, CALB1,
LNPEP, EGR4, PAK2, CSTA, ZNHIT2, DDC, MRGBP, ADAT2, PI15, RUNX3, SPN, EBAG9, LIG4, PRNT, FCGBP, ABCC3, MUCL1, HESX1, RBM15, PRKACB, FXYD5, SLC7A4, VASH2, ZIC3, TNK2,
CERT1, CMA1, CRHR1, PDE4B, AKR1A1, CAVIN2, BAZ1A, AMPD1, SEMA6C, MIR31, MPO, FNIP2, CREB1, SIRPA, CCDC34, AP1AR, NOP53, GSTM1, AKR1C1, SEMG1, ADRB2, CX3CL1, PLK2, FNIP1, PKN1,
HRG, MATN1, CXCR6, SPRR1A, COCH, SERP1, APOD, PPP3R1, SAV1, SIK1, TSPY1, CTNS, HAND1, JAG2, DCXR, MIR181C, GGH, BAAT, APOF, THBS1, GLP2R, FABP1, IL24, GUCA2B, TPM2,
UBE2D3, PPBP, NOTCH3, RAP1A, PADI4, AKR7A2, MRO, PLAUR, IFT122, WWOX, MARCHF7, LIPG, F10, SGK1, SYNPO, MT1X, NBPF10, RAD9A, PDE10A, XRCC4, HIF3A, AKR1B10, CD6, TGFB2, ROBO1,
PFKM, CHMP2A, CNN1, WFDC2, CD53, LDLRAD4, TSPY3, TSPY10, ATP2C1, RFC2, AKR1C2, CD2, FBXO42, TNFRSF10A, ELL, NOTCH4, CDK1, RAB23, AP1G1, YES1, NDUFB9, CXCL16, AGA, PSG9, AMFR,
OGN, MAPK14, TFG, CAPG, TNXA, ABCG2, SNX19, MAP1LC3B, THEM5, HPGDS, NTHL1, TXNDC9, DUX4L8, MAPK8, DNMT3A, MIR137, SOX6, GGT2P, IGHG1, CYP4V2, ARHGEF7, TAF1, PDE8B, NRF1, SLC4A4,
SULT1E1, KLF5, PGPEP1, RASSF2, BCO1, ANXA4, ZFP42, CFL1, MIRLET7C, PPP1R15A, EMCN, OLIG1, NANOG, ZBTB16, SOCS1, PTGDR, CREB3L4, ARHGEF1, IRAK1, PODXL, TOP3A, TFAM, IBSP, PLA2G4A, BCL9L,
MUC4, AURKC, DENR, GNRHR, ORAI2, ZNF331, OMD, MAP3K20, NID2, STK3, UBE2I, MCM6, MTHFD1, SLC19A1, KLF10, TPT1, DUX4L6, ERN1, SLC7A5, EXO1, AOC2, EPHA5, ACOT7, ZNF143, KRT16,
COL2A1, CYP1A2, PDE11A, HBD, CCND2, ST18, HEYL, INSL5, EPO, EFNA5, PCSK5, DPT, IGFBP7, APP, CCN4, MIR191, NDUFS2, SERPINH1, G6PD, ITIH5, CYP26A1, SYK, THY1, MYRF, FASN,
XPA, ADH6, MECOM, QPRT, KLHL21, MELTF, CLDN11, CCN2, PTGDS, KIN, PAX9, NEU2, FGF9, GAP43, GADD45GIP1, CAPN6, GZMB, MCM5, IDH2, TIAM1, MAGEA1, GNA15, CHN1, TNFRSF19, CTSS,
GRIN2A, HIP1, EDN3, LDHC, FECH, ATF3, APPL1, CACNA1B, MLNR, PDGFA, INSM1, HEY2, LTB4R, SNX9, RASSF5, CD74, DPEP1, CALCRL, CNTN6, CCNG2, PCYT1A, SNN, TRIB1, LAMB3, TRPC3,
STK26, SNIP1, GRB2, HPSE, TMEM127, LSR, MAGEC1, FGF10, VAPA, UNC5A, HOXD10, SNAP23, SERPIND1, NFKBIZ, GNA11, LILRA4, KLK14, SHMT2, IL23R, PTGES3, RBM23, WNT6, AQP1, NOS2, ACTN4,
KLF4, EPHA3, KLHL3, MSLN, CXXC1, ATIC, CAMK1D, HK1, BMAL1, MTDH, CSNK2B, CXCL6, ALDOA, HES3, DKK1, THRB, HBZ, EPHA7, TES, HNF1B, TBCE, MIR19A, DPP9, CLCN3, CNR2,
IARS1, CD2BP2, FLOT2, XRCC6, HLA-B, MMP16, ABCC1, IFNA1, HEY1, POU4F1, ADAMDEC1, MYOF, SHMT1, NARS1, CRIPTO, GNAI2, WDHD1, GDF6, PDZD11, TRAF6, COL6A3, NEFM, HDAC7, CCNH, KISS1,
ATP6AP2, EPHA1, MIR222, CX3CR1, BCL9, TFPI2, PTER, KNL1, WNT3A, TAGLN, DPP8, ECM1, MNT, CHL1, FANCL, MEF2C, IGHA1, ROBO2, PTGS1, SERPINB8, WNT10B, SELL, UNK, DNM2, FBP1,
AQP2, XPR1, SLC31A1, GNAQ, AMH, BPIFA1, NMT1, RFX1, MIR93, SP100, PER2, RCHY1, VHL, PPP1R12A, FKBP1A, FGF7, ARR3, KCNMA1, MIR221, TNFAIP2, B4GALNT2, MIR100, NR1I2, KLK7, NTN1,
PKM, IGSF1, NOTO, LMNB1, IFNG, ZNF410, KRTAP11-1, RPS6KA1, MMP28, ATXN3, E2F1, GGT1, OSM, GLUL, TENM1, RELA, VDAC1, SULT1A1, SFMBT1, KDM4C, PTCH1, SPAG9, BMP5, LALBA, TBX1,
UGT2B4, SUDS3, OXA1L, INSR, NUSAP1, PRDM2, VEGFB, IFNAR1, SMC3, CCNB1, KLK1, MUL1, ELAVL1, SCG3, BMP15, LDLR, CDC25B, SDHAF2, UTS2, LRP1B, MAL2, ESRP1

Set: organ system benign neoplasm
A benign neoplasm that is classified by the organ system from which it is arising from. (Human Disease Ontology, DOID_0060085)
